# gga-miR-460b-3p

Organism: Gallus gallus
Source: miRDB v6.0
Method: targets predicted by MirTarget, scored from 50 to 100; a score above 80 is most likely real

Predicted targets, score 80 to 90 (5):
DNAJC3, HEATR5B, MMP23A, PPP6R3, RBM11

Transcript models since retired from RefSeq, score 80 or more (7):
- XM_004943311
- XM_015274464
- XM_015286779
- XM_015286784
- XM_015286785
- XM_015291623
- XM_015296480
